Organism: Homo sapiens
Source: Harmonizome dataset DisGeNET Gene-Disease Associations
Set type: disease
Association: gene-disease associations curated from genetic association studies
Measurement: genetic association by data aggregation from genome-wide association and other genetic association studies

Genes (36):
OCA2, GPR143, SHROOM2, PLXNA2, TYRP1, LYST, AP3D1, GNAI3, RERE, HERC2, HPS4, PAX6, BLOC1S3, HPS5, STS, DTNBP1, EPG5, SLC24A5, PRDM16, TBL1X, PMPCA, ABCA4, FGL1, MITF, HPS1,
SLC38A8, KCNAB2, FNDC3A, AP3B1, SLC45A2, SKI, GABRD, BLOC1S6, FRMD7, TYR, HPS6

Set: Albinism, Ocular
Link: https://www.disgenet.org/browser/0/1/0/C0078917
